Organism: Rattus norvegicus
Source: Rat Genome Database disease ontology annotations
Evidence codes: ISO sequence orthology

Genes annotated directly (3):
- Cpt2: ISO from ClinVar PMID:10090476
- Czib (CXXC motif containing zinc binding protein): ISO from ClinVar
- Slc22a5 (solute carrier family 22 member 5): ISO from ClinVar PMID:10051646; ISO from ClinVar PMID:10072434

Disease: carnitine palmitoyltransferase II deficiency
A lipid metabolism disorder characterized by an enzymatic defect that prevents long-chain fatty acids from being transported into the mitochondria.
Identifier: DOID:0060235
Synonyms: carnitine palmitoyl transferase 2 deficiency; carnitine palmitoyltransferase 2 deficiency; carnitine palmitoyltransferase deficiency type 2; CPT2 deficiency; CPT-II; CPT II deficiency
Parent terms: is a lipid metabolism disorder
Child terms with annotated genes: Carnitine Palmitoyltransferase II Deficiency, Lethal Neonatal (1); Late-Onset Carnitine Palmitoyltransferase II Deficiency (1); Carnitine Palmitoyltransferase II Deficiency, Infantile (1)
